# benzoyl-CoA metabolic process

Organism: Mus musculus
Source: Gene Ontology annotations
Aspect: biological process
Evidence codes: IEA electronic annotation; ISO sequence orthology

The chemical reactions and pathways involving benzoyl-CoA.

Genes annotated directly (2):
- Gm4952 (predicted gene 4952): involved in, ISO
- Glyat (glycine-N-acyltransferase): involved in, IEA; ISO

Identifier: GO:1901787
Synonyms: benzoyl-CoA metabolism
Parent terms: is a acyl-CoA metabolic process
